GAD Gene-Disease Associations
Organism: Homo sapiens
Source: Harmonizome
Gene-disease associations curated from genetic association studies

## taste
Genes: HHLA1

## dry eye syndromes;
disease cluster belonging to disease group unknown (Genetic Association Database)
Genes: MUC1

## nephropathy, diabetic; proteinuria
disease cluster belonging to disease group renal (Genetic Association Database)
Genes: FABP2

## conduct disorder; hyperkinetic disorder
disease cluster belonging to disease group other (Genetic Association Database)
Genes: SLC6A4

## edema; malnutrition
disease cluster belonging to disease group unknown (Genetic Association Database)
Genes: CBS, MTHFR, MTR

## host defence
disease cluster belonging to disease group immune (Genetic Association Database)
Genes: MBP

## myocardial infarct; atherosclerosis
disease cluster belonging to disease group cardiovascular (Genetic Association Database)
Genes: MMP3, MMP9

## plasminogen activator inhibitor-1 concentrations
disease cluster belonging to disease group metabolic (Genetic Association Database)
Genes: SERPINE1

## cockayne syndrome; genetic diseases, inborn
disease cluster belonging to disease group aging (Genetic Association Database)
Genes: ERCC8

## hemophilia a; hepatitis c
disease cluster belonging to disease group hematological (Genetic Association Database)
Genes: CCR5, HLA-DRB1

## cicatrix; hydronephrosis; kidney diseases; vesico-ureteral reflux; vesicoureteral reflux
disease cluster belonging to disease group unknown (Genetic Association Database)
Genes: ACE, AGTR2

## photosensitivity disorders; prurigo
disease cluster belonging to disease group unknown (Genetic Association Database)
Genes: HLA-DRB1

## infant, newborn, diseases
Genes: NRG1

## alcohol associated symptoms; alcoholism
disease cluster belonging to disease group chemdependency (Genetic Association Database)
Genes: ADAM11

## myeloproliferative disorders; neoplasms; venous thromboembolism
disease cluster belonging to disease group cancer (Genetic Association Database)
Genes: JAK2

## externalizing behavior problems and associated temperament traits
disease cluster belonging to disease group psych (Genetic Association Database)
Genes: SLC6A3

## asthma; bronchiectasis
disease cluster belonging to disease group immune (Genetic Association Database)
Genes: CFTR

## liver transplantation, immunosuppression after
disease cluster belonging to disease group immune (Genetic Association Database)
Genes: CTLA4, CXCL12, IFNG, IL6, TGFB1, TNF

## hypertriglyceridemia; psoriasis
disease cluster belonging to disease group unknown (Genetic Association Database)
Genes: APOE

## adhd and conduct disorder
disease cluster belonging to disease group psych (Genetic Association Database)
Genes: AR

## irritable bowel syndrome; lactose intolerance
disease cluster belonging to disease group immune (Genetic Association Database)
Genes: LCT

## addison disease; polyendocrinopathies, autoimmune; syndrome
disease cluster belonging to disease group immune (Genetic Association Database)
Genes: AIRE

## reduced expression of the apolipoprotein a-i gene and resolution of disputed paternity
disease cluster belonging to disease group other (Genetic Association Database)
Genes: APOA1

## atherosclerosis; ossification of posterior longitudinal ligament
disease cluster belonging to disease group cardiovascular (Genetic Association Database)
Genes: VDR

## other erythrocyte phenotypes
disease cluster belonging to disease group hematological (Genetic Association Database)
Genes: EPO, HBS1L, MYB, SPTA1

## hyperprolactinemia; tic disorders
disease cluster belonging to disease group unknown (Genetic Association Database)
Genes: DRD2

## chromosome aberrations; li-fraumeni syndrome
disease cluster belonging to disease group cancer (Genetic Association Database)
Genes: TP53

## disordered eating symptoms
disease cluster belonging to disease group psych (Genetic Association Database)
Genes: HTR1A

## memory function
disease cluster belonging to disease group aging (Genetic Association Database)
Genes: APOE

## age at menarche/menopause
disease cluster belonging to disease group normalvariation (Genetic Association Database)
Genes: BRSK1, HK3, LIN28B, MCM8, SYCP2L, UIMC1

